Organism: Danio rerio
Source: Gene Ontology annotations
Aspect: molecular function
Evidence codes: IBA biological aspect of ancestor; IEA electronic annotation

Genes annotated directly (2):
- slc6a1a (solute carrier family 6 member 1a): enables, IEA; IBA
- slc6a1l (solute carrier family 6 member 1, like): enables, IEA

Genes annotated directly: enables, IBA (8):
si:ch211-132b12.6, zgc:158427, si:ch211-132b12.3, si:ch211-132b12.2, slc6a8, slc6a22.1, si:ch211-117c9.5, slc6a6a

GO term: gamma-aminobutyric acid:sodium:chloride symporter activity
Enables the transfer of a solute or solutes from one side of a membrane to the other according to the reaction: gamma-aminobutyric acid(out) + Na+(out) + Cl-(out) = gamma-aminobutyric acid(in) + Na+(in) + Cl(in).
Identifier: GO:0005332
Synonyms: 4-aminobutanoate:sodium symporter activity; 4-aminobutyrate:sodium symporter activity; betaine/GABA:sodium symporter activity; GABA:sodium symporter activity; gamma-aminobutyric acid:sodium symporter activity
Parent terms: is a amino acid:sodium symporter activity; is a organic acid:sodium symporter activity; is a gamma-aminobutyric acid transmembrane transporter activity; is a secondary active monocarboxylate transmembrane transporter activity; is a sodium:chloride symporter activity
